# essential hypertension

Organism: Danio rerio
Source: Alliance of Genome Resources disease annotations
Evidence codes: IEA electronic annotation

A hypertension with no known cause. It is the most common type of hypertension.

Associated genes (43):
- acsm3 (acyl-CoA synthetase medium chain family member 3): implicated via orthology, IEA based on ACSM3 (Hsa)
- add1 (adducin 1 (alpha)): implicated via orthology, IEA based on ADD1 (Hsa)
- agtr1a (angiotensin II receptor, type 1a): implicated via orthology, IEA based on AGTR1 (Hsa)
- agtr1b (angiotensin II receptor, type 1b): implicated via orthology, IEA based on AGTR1 (Hsa)
- atp1b1a (ATPase Na+/K+ transporting subunit beta 1a): implicated via orthology, IEA based on ATP1B1 (Hsa)
- atp1b1b (ATPase Na+/K+ transporting subunit beta 1b): implicated via orthology, IEA based on ATP1B1 (Hsa)
- atp2a2a (ATPase sarcoplasmic/endoplasmic reticulum Ca2+ transporting 2a): implicated via orthology, IEA based on ATP2A2 (Hsa)
- atp2a2b (ATPase sarcoplasmic/endoplasmic reticulum Ca2+ transporting 2b): implicated via orthology, IEA based on ATP2A2 (Hsa)
- atp5pf (ATP synthase peripheral stalk subunit F6): marker via orthology, IEA based on ATP5PF (Hsa)
- cat (catalase): implicated via orthology, IEA based on CAT (Hsa)
- cdk7 (cyclin dependent kinase 7): implicated via orthology, IEA based on KIN28 (Sce)
- cyp3a65 (cytochrome P450, family 3, subfamily A, polypeptide 65): implicated via orthology, IEA based on CYP3A5 (Hsa)
- cyp3c1 (cytochrome P450, family 3, subfamily c, polypeptide 1): implicated via orthology, IEA based on CYP3A5 (Hsa)
- cyp3c3 (cytochrome P450, family 3, subfamily c, polypeptide 3): implicated via orthology, IEA based on CYP3A5 (Hsa)
- cyp3c4 (cytochrome P450, family 3, subfamily C, polypeptide 4): implicated via orthology, IEA based on CYP3A5 (Hsa)
- ece1 (endothelin converting enzyme 1): implicated via orthology, IEA based on ECE1 (Hsa)
- elna (elastin a): implicated via orthology, IEA based on Eln (Mmu)
- elnb (elastin b): implicated via orthology, IEA based on Eln (Mmu)
- fgfr2 (fibroblast growth factor receptor 2): marker via orthology, IEA based on Fgfr2 (Rno)
- fto (FTO alpha-ketoglutarate dependent dioxygenase): implicated via orthology, IEA based on FTO (Hsa)
- gata5 (GATA binding protein 5): implicated via orthology, IEA based on Gata5 (Mmu)
- gnb3a (G protein subunit beta 3a): implicated via orthology, IEA based on GNB3 (Hsa)
- gnb3b (G protein subunit beta 3b): implicated via orthology, IEA based on GNB3 (Hsa)
- grk4 (G protein-coupled receptor kinase 4): implicated via orthology, IEA based on GRK4 (Hsa)
- havcr1 (hepatitis A virus cellular receptor 1): marker via orthology, IEA based on HAVCR1 (Hsa)
- hsd11b1la (hydroxysteroid 11-beta dehydrogenase 1 like a): implicated via orthology, IEA based on HSD11B1 (Hsa)
- mir126a (microRNA 126a): marker via orthology, IEA based on MIR126 (Hsa)
- nos2a (nitric oxide synthase 2a, inducible): implicated via orthology, IEA based on NOS2 (Hsa)
- nos2b (nitric oxide synthase 2b, inducible): implicated via orthology, IEA based on NOS2 (Hsa)
- nppb (natriuretic peptide B): marker via orthology, IEA based on NPPB (Hsa)
- npr2 (natriuretic peptide receptor 2): implicated via orthology, IEA based on NPR2 (Hsa)
- phactr1 (phosphatase and actin regulator 1): implicated via orthology, IEA based on PHACTR1 (Hsa)
- ptgis (prostaglandin I2 (prostacyclin) synthase): implicated via orthology, IEA based on PTGIS (Hsa)
- ptpn1 (protein tyrosine phosphatase non-receptor type 1): implicated via orthology, IEA based on PTPN1 (Hsa)
- rbp4 (retinol binding protein 4, plasma): marker via orthology, IEA based on RBP4 (Hsa)
- ren (renin): implicated via orthology, IEA based on REN (Hsa)
- rgs5a (regulator of G protein signaling 5a): implicated via orthology, IEA based on RGS5 (Hsa)
- rgs5b (regulator of G protein signaling 5b): implicated via orthology, IEA based on RGS5 (Hsa)
- rnls (renalase, FAD-dependent amine oxidase): implicated via orthology, IEA based on RNLS (Hsa)
- si:ch211-140m22.7 (si:ch211-140m22.7): marker via orthology, IEA based on ATP5PF (Hsa)
- si:dkey-22n8.3 (si:dkey-22n8.3): marker via orthology, IEA based on ATP5PF (Hsa)
- slc12a3 (solute carrier family 12 member 3): implicated via orthology, IEA based on SLC12A3 (Hsa)
- tnfrsf1b (tumor necrosis factor receptor superfamily, member 1B): implicated via orthology, IEA based on Tnfrsf1b (Mmu)

Identifier: DOID:10825
Synonyms: EHT; idiopathic hypertension; primary hypertension
Parent terms: is a hypertension
